# negative regulation of very-low-density lipoprotein particle remodeling

Organism: Canis lupus familiaris
Source: Gene Ontology annotations
Aspect: biological process
Evidence codes: IEA electronic annotation

Any process that decreases the rate, frequency or extent of very-low-density lipoprotein particle remodeling. Very-low-density lipoprotein particle remodeling is the acquisition, loss or modification of a protein or lipid within a very-low-density lipoprotein particle, including the hydrolysis of triglyceride by hepatic lipase or lipoprotein lipase and the subsequent loss of free fatty acid.

Genes annotated directly: involved in, IEA (4):
ANGPTL3, APOA1, APOA2, ANGPTL4

Identifier: GO:0010903
Synonyms: negative regulation of very-low-density lipoprotein particle remodelling; negative regulation of VLDL remodeling; negative regulation of VLDL remodelling
Parent terms: is a regulation of very-low-density lipoprotein particle remodeling; is a negative regulation of cellular component organization; is a negative regulation of multicellular organismal process
Regulates: negatively regulates very-low-density lipoprotein particle remodeling
